C3orf52 (Homo sapiens): relations recorded in curated interaction databases

C3orf52 interacts with ABCA2 (BioGRID) [PMID 33961781]; ABCA3 (BioGRID) [PMID 33961781]; ABCA5 (BioGRID) [PMID 33961781]; ABCA7 (BioGRID) [PMID 33961781]; ABCB1 (BioGRID) [PMID 33961781]; ABCB10 (BioGRID) [PMID 33961781]; ABCB9 (BioGRID) [PMID 33961781]; ABCC10 (BioGRID) [PMID 33961781]; ABCC4 (BioGRID) [PMID 33961781]; ABCC5 (BioGRID) [PMID 33961781]; ABCD4 (BioGRID) [PMID 33961781]; ABHD6 (BioGRID) [PMID 33961781]; ACVR2A (BioGRID) [PMID 33961781]; ACVR2B (BioGRID) [PMID 33961781]; ADCK2 (BioGRID) [PMID 33961781]; ADCY3 (BioGRID) [PMID 33961781]; ADCY6 (BioGRID) [PMID 33961781]; ADCY9 (BioGRID) [PMID 33961781]; ADGRG3 (IntAct/BioGRID) [PMID 32296183]; AGER (IntAct/BioGRID) [PMID 32296183]; AGPAT1 (BioGRID) [PMID 33961781]; AGPAT2 (BioGRID) [PMID 33961781]; AGPAT5 (BioGRID) [PMID 33961781]; AHNAK2 (IntAct/BioGRID) [PMID 32296183]; ALG11 (BioGRID) [PMID 33961781].
C3orf52 interacts with AMIGO1 (IntAct/BioGRID) [PMID 32296183]; ANO6 (BioGRID) [PMID 33961781]; AQP6 (IntAct/BioGRID) [PMID 32296183]; AREL1 (BioGRID) [PMID 33961781]; ARL17A (BioGRID) [PMID 33961781]; ARL17B (BioGRID) [PMID 33961781]; ATG9A (BioGRID) [PMID 33961781]; ATP13A1 (BioGRID) [PMID 33961781]; ATP13A2 (BioGRID) [PMID 33961781]; ATP13A3 (BioGRID) [PMID 33961781]; ATP1B4 (IntAct/BioGRID) [PMID 32296183]; ATP2A3 (BioGRID) [PMID 33961781]; ATP2B4 (BioGRID) [PMID 33961781]; AXL (BioGRID) [PMID 33961781]; BET1 (BioGRID) [PMID 33961781]; BIK (IntAct/BioGRID) [PMID 32296183]; BMPR1A (BioGRID) [PMID 33961781]; BNIP1 (BioGRID) [PMID 33961781]; BSCL2 (BioGRID) [PMID 33961781]; BTN2A2 (BioGRID) [PMID 33961781]; C1orf43 (BioGRID) [PMID 33961781]; C2CD2L (BioGRID) [PMID 33961781]; CCL21 (IntAct/BioGRID) [PMID 32296183]; CCL26 (IntAct/BioGRID) [PMID 32296183]; CD33 (IntAct/BioGRID) [PMID 32296183].
C3orf52 interacts with CD36 (IntAct/BioGRID) [PMID 28514442, 33961781]; CD79B (IntAct/BioGRID) [PMID 28514442, 33961781]; CDKAL1 (BioGRID) [PMID 33961781]; CHST13 (IntAct/BioGRID) [PMID 32296183]; CHST7 (BioGRID) [PMID 33961781]; CISD2 (BioGRID) [PMID 33961781]; CLCN3 (BioGRID) [PMID 33961781]; CLCN7 (BioGRID) [PMID 33961781]; CLDN7 (IntAct/BioGRID) [PMID 32296183]; CLEC10A (IntAct/BioGRID) [PMID 32296183]; CNMD (IntAct/BioGRID) [PMID 32296183]; COPG1 (BioGRID) [PMID 33961781]; COPG2 (BioGRID) [PMID 33961781]; CPLX4 (IntAct/BioGRID) [PMID 32296183]; CREB3 (IntAct/BioGRID) [PMID 21516116, 31515488]; CSGALNACT2 (BioGRID) [PMID 33961781]; CTDNEP1 (BioGRID) [PMID 33961781]; CUX1 (BioGRID) [PMID 33961781]; CYB5R1 (BioGRID) [PMID 33961781]; CYP26A1 (BioGRID) [PMID 33961781]; CYP2S1 (BioGRID) [PMID 33961781]; CYP4F22 (BioGRID) [PMID 33961781]; CYP51A1 (BioGRID) [PMID 33961781]; DAGLA (BioGRID) [PMID 33961781]; DAGLB (BioGRID) [PMID 33961781].
C3orf52 interacts with DCAKD (BioGRID) [PMID 33961781]; DEXI (IntAct/BioGRID) [PMID 32296183]; DGKE (BioGRID) [PMID 33961781]; DHRS13 (BioGRID) [PMID 33961781]; DHRS3 (BioGRID) [PMID 33961781]; DHRS7 (BioGRID) [PMID 33961781]; DIP2A (BioGRID) [PMID 33961781]; DNAJC13 (BioGRID) [PMID 33961781]; DNAJC30 (BioGRID) [PMID 33961781]; DPY19L1 (BioGRID) [PMID 33961781]; ELAVL1 (BioGRID) [PMID 19322201]; ENTREP3 (BioGRID) [PMID 33961781]; EPHX1 (BioGRID) [PMID 33961781]; ERGIC3 (IntAct/BioGRID) [PMID 32296183]; ERMP1 (BioGRID) [PMID 33961781]; ERN1 (BioGRID) [PMID 33961781]; ERP29 (IntAct/BioGRID) [PMID 32296183]; ESAM (IntAct/BioGRID) [PMID 32296183]; EXOG (BioGRID) [PMID 33961781]; EXTL2 (BioGRID) [PMID 33961781]; FAAH (BioGRID) [PMID 33961781]; FAM171A2 (BioGRID) [PMID 33961781]; FAM209A (IntAct/BioGRID) [PMID 32296183]; FBXO7 (BioGRID) [PMID 33961781]; FCGRT (IntAct/BioGRID) [PMID 28514442, 33961781].
C3orf52 interacts with FFAR2 (IntAct/BioGRID) [PMID 32296183]; FLT4 (BioGRID) [PMID 33961781]; FLYWCH2 (BioGRID) [PMID 33961781]; FNDC3A (BioGRID) [PMID 33961781]; FNDC9 (IntAct/BioGRID) [PMID 32296183]; FOLH1 (IntAct/BioGRID) [PMID 32296183]; FRMD5 (BioGRID) [PMID 33961781]; FUT3 (IntAct/BioGRID) [PMID 32296183]; FZD6 (BioGRID) [PMID 33961781]; GHDC (BioGRID) [PMID 33961781]; GJA1 (BioGRID) [PMID 33961781]; GJA8 (IntAct/BioGRID) [PMID 32296183]; GJB1 (IntAct/BioGRID) [PMID 32296183]; GOLGB1 (BioGRID) [PMID 33961781]; GOLIM4 (BioGRID) [PMID 33961781]; GOLM2 (BioGRID) [PMID 32296183]; GORAB (IntAct/BioGRID) [PMID 32296183]; GRAMD1A (BioGRID) [PMID 33961781]; HHLA2 (IntAct/BioGRID) [PMID 32296183]; HMGCR (BioGRID) [PMID 33961781]; HSD17B13 (IntAct/BioGRID) [PMID 32296183]; IL1RAP (BioGRID) [PMID 33961781]; IQCB1 (BioGRID) [PMID 33961781]; ITPR2 (BioGRID) [PMID 33961781]; ITPR3 (BioGRID) [PMID 33961781].
C3orf52 interacts with ITPRIPL2 (BioGRID) [PMID 33961781]; KCNJ11 (BioGRID) [PMID 33961781]; KCNJ8 (BioGRID) [PMID 33961781]; KCNN4 (BioGRID) [PMID 33961781]; KCNQ5 (BioGRID) [PMID 33961781]; KCNT2 (BioGRID) [PMID 33961781]; KEL (IntAct/BioGRID) [PMID 32296183]; KIDINS220 (BioGRID) [PMID 33961781]; KIR2DL3 (IntAct/BioGRID) [PMID 32296183]; KIR2DL4 (BioGRID) [PMID 33961781]; KLRC1 (IntAct/BioGRID) [PMID 32296183]; LCLAT1 (BioGRID) [PMID 33961781]; LDAF1 (BioGRID) [PMID 33961781]; LEMD2 (BioGRID) [PMID 33961781]; LEMD3 (BioGRID) [PMID 33961781]; LETM1 (BioGRID) [PMID 33961781]; LEUTX (IntAct/BioGRID) [PMID 32296183]; LHFPL5 (IntAct/BioGRID) [PMID 32296183]; LIPH (IntAct/BioGRID) [PMID 26186194, 28514442, 33961781]; LMNA (BioGRID) [PMID 24623722]; LPCAT4 (BioGRID) [PMID 33961781]; LPGAT1 (BioGRID) [PMID 33961781]; LRIF1 (BioGRID) [PMID 33961781]; LRP10 (BioGRID) [PMID 33961781]; LRP12 (BioGRID) [PMID 33961781].
C3orf52 interacts with LRRC25 (IntAct/BioGRID) [PMID 32296183]; LRRC8E (BioGRID) [PMID 33961781]; MFF (IntAct/BioGRID) [PMID 32296183]; MGA (BioGRID) [PMID 33961781]; MGAT4B (BioGRID) [PMID 33961781]; MGAT5 (BioGRID) [PMID 33961781]; MGST2 (IntAct/BioGRID) [PMID 32296183]; MGST3 (IntAct/BioGRID) [PMID 32296183]; MRGPRX3 (IntAct/BioGRID) [PMID 32296183]; MTARC1 (BioGRID) [PMID 33961781]; MUC1 (IntAct/BioGRID) [PMID 32296183]; MYORG (BioGRID) [PMID 33961781]; NAT8L (BioGRID) [PMID 33961781]; NBAS (BioGRID) [PMID 33961781]; NCR3LG1 (IntAct/BioGRID) [PMID 32296183]; NDC1 (BioGRID) [PMID 33961781]; NEK1 (BioGRID) [PMID 33961781]; NEMP1 (IntAct/BioGRID) [PMID 32296183]; NFRKB (BioGRID) [PMID 33961781]; NPDC1 (IntAct/BioGRID) [PMID 32296183]; NSG2 (IntAct/BioGRID) [PMID 32296183]; NUS1 (BioGRID) [PMID 33961781]; OSBP (BioGRID) [PMID 33961781]; OSBPL8 (BioGRID) [PMID 33961781]; P2RX4 (BioGRID) [PMID 33961781].
C3orf52 interacts with PCNX3 (BioGRID) [PMID 33961781]; PDE3B (BioGRID) [PMID 33961781]; PDZD8 (BioGRID) [PMID 33961781]; PIEZO1 (BioGRID) [PMID 33961781]; PIGA (BioGRID) [PMID 33961781]; PIGB (BioGRID) [PMID 33961781]; PKD2 (BioGRID) [PMID 33961781]; PLD6 (BioGRID) [PMID 33961781]; PML (BioGRID) [PMID 33961781]; PNLDC1 (BioGRID) [PMID 33961781]; PNPLA6 (BioGRID) [PMID 33961781]; POM121 (BioGRID) [PMID 33961781]; POM121C (BioGRID) [PMID 33961781]; PPP1R15B (BioGRID) [PMID 33961781]; PREB (BioGRID) [PMID 33961781]; PRR11 (BioGRID) [PMID 33961781]; PRR14 (BioGRID) [PMID 33961781]; PUSL1 (BioGRID) [PMID 33961781]; PVR (IntAct/BioGRID) [PMID 32296183]; QPCTL (IntAct/BioGRID) [PMID 32296183]; RAB3A (BioGRID) [PMID 33961781]; RBM14 (BioGRID) [PMID 33961781]; RDH11 (BioGRID) [PMID 33961781]; RDH14 (BioGRID) [PMID 33961781]; REEP3 (IntAct/BioGRID) [PMID 32296183].
C3orf52 interacts with REEP4 (BioGRID) [PMID 33961781]; RELT (BioGRID) [PMID 33961781]; RETSAT (BioGRID) [PMID 33961781]; RHBDF2 (BioGRID) [PMID 33961781]; RMDN3 (BioGRID) [PMID 33961781]; RNF150 (IntAct/BioGRID) [PMID 32296183]; RPL23 (BioGRID) [PMID 33961781]; RYK (BioGRID) [PMID 33961781]; SAR1A (IntAct/BioGRID) [PMID 32296183]; SCAP (BioGRID) [PMID 33961781]; SCFD2 (BioGRID) [PMID 33961781]; SEC63 (BioGRID) [PMID 33961781]; SGPL1 (BioGRID) [PMID 33961781]; SGTA (IntAct/BioGRID) [PMID 25416956, 32296183]; SIGLECL1 (IntAct/BioGRID) [PMID 28514442, 32296183, 33961781]; SLC10A2 (IntAct/BioGRID) [PMID 32296183]; SLC12A2 (BioGRID) [PMID 33961781]; SLC12A4 (BioGRID) [PMID 33961781]; SLC12A6 (BioGRID) [PMID 33961781]; SLC12A7 (BioGRID) [PMID 33961781]; SLC12A9 (BioGRID) [PMID 33961781]; SLC16A2 (BioGRID) [PMID 32296183]; SLC23A2 (BioGRID) [PMID 32296183]; SLC26A2 (BioGRID) [PMID 33961781]; SLC27A1 (BioGRID) [PMID 33961781].
C3orf52 interacts with SLC27A2 (BioGRID) [PMID 33961781]; SLC27A3 (BioGRID) [PMID 33961781]; SLC27A4 (BioGRID) [PMID 33961781]; SLC27A6 (BioGRID) [PMID 33961781]; SLC30A6 (BioGRID) [PMID 33961781]; SLC30A9 (BioGRID) [PMID 33961781]; SLC35F5 (BioGRID) [PMID 33961781]; SLC39A2 (IntAct/BioGRID) [PMID 32296183]; SLC9A1 (BioGRID) [PMID 33961781]; SMO (BioGRID) [PMID 33961781]; SMPD2 (BioGRID) [PMID 33961781]; SNX14 (BioGRID) [PMID 33961781]; SPRING1 (IntAct/BioGRID) [PMID 32296183]; SPTLC2 (BioGRID) [PMID 33961781]; SQLE (BioGRID) [PMID 33961781]; SREBF1 (BioGRID) [PMID 33961781]; SREBF2 (BioGRID) [PMID 33961781]; SRPRA (BioGRID) [PMID 33961781]; ST6GALNAC3 (IntAct/BioGRID) [PMID 32296183]; ST7L (BioGRID) [PMID 33961781]; STOM (IntAct/BioGRID) [PMID 32296183]; SUCO (BioGRID) [PMID 33961781]; SUN1 (BioGRID) [PMID 33961781]; SYNE4 (IntAct/BioGRID) [PMID 25416956]; TAOK2 (BioGRID) [PMID 33961781].
C3orf52 interacts with TAP2 (BioGRID) [PMID 33961781]; TBL2 (BioGRID) [PMID 33961781]; TENM3 (BioGRID) [PMID 33961781]; TEX2 (BioGRID) [PMID 33961781]; THEM6 (BioGRID) [PMID 33961781]; TIGD5 (BioGRID) [PMID 33961781]; TIMMDC1 (IntAct/BioGRID) [PMID 32296183]; TMC6 (BioGRID) [PMID 33961781]; TMEM168 (BioGRID) [PMID 33961781]; TMEM179B (IntAct/BioGRID) [PMID 32296183]; TMEM201 (BioGRID) [PMID 33961781]; TMEM223 (IntAct/BioGRID) [PMID 28514442, 33961781]; TMEM237 (IntAct/BioGRID) [PMID 32296183]; TMEM245 (BioGRID) [PMID 33961781]; TMEM30B (IntAct/BioGRID) [PMID 28514442, 33961781]; TMEM39A (BioGRID) [PMID 33961781]; TMEM45B (IntAct/BioGRID) [PMID 32296183]; TMEM52B (IntAct/BioGRID) [PMID 32296183]; TMEM63A (BioGRID) [PMID 33961781]; TMEM63B (BioGRID) [PMID 33961781]; TMEM68 (BioGRID) [PMID 33961781]; TMEM80 (IntAct/BioGRID) [PMID 32296183]; TMEM94 (BioGRID) [PMID 33961781]; TMPRSS2 (IntAct/BioGRID) [PMID 32296183]; TMX2 (IntAct/BioGRID) [PMID 32296183, 33961781].
C3orf52 interacts with TNFRSF10A (BioGRID) [PMID 33961781]; TNFSF18 (BioGRID) [PMID 33961781]; TNFSF8 (BioGRID) [PMID 33961781]; TOR4A (BioGRID) [PMID 33961781]; TPCN1 (BioGRID) [PMID 33961781]; TRPM4 (BioGRID) [PMID 33961781]; TRPM7 (BioGRID) [PMID 33961781]; TUBB2B (BioGRID) [PMID 33961781]; TYW1 (BioGRID) [PMID 33961781]; UBAC2 (BioGRID) [PMID 33961781]; UBE4A (BioGRID) [PMID 33961781]; UBXN4 (BioGRID) [PMID 33961781]; UPK2 (IntAct/BioGRID) [PMID 32296183]; UPK3BL1 (BioGRID) [PMID 33961781]; USE1 (BioGRID) [PMID 33961781]; USP32 (BioGRID) [PMID 33961781]; USP33 (BioGRID) [PMID 33961781]; UXS1 (BioGRID) [PMID 33961781]; VANGL1 (BioGRID) [PMID 33961781]; VANGL2 (BioGRID) [PMID 33961781]; VRK2 (BioGRID) [PMID 33961781]; WFS1 (BioGRID) [PMID 33961781]; XPR1 (BioGRID) [PMID 33961781]; YEATS2 (BioGRID) [PMID 33961781]; ZDHHC18 (BioGRID) [PMID 33961781].
C3orf52 interacts with ZDHHC9 (BioGRID) [PMID 33961781]; ZNRF3 (IntAct/BioGRID) [PMID 32296183].